increased cell population growth on lysine and serine nitrogen source
Schizosaccharomyces pombe, PomBase single-locus phenotype annotations

A vegetative cell population phenotype in which cell growth is increased relative to normal in a medium containing lysine and serine as the nitrogen sources.

Identifier: FYPO:0009093
Synonyms: increased vegetative cell growth on lysine and serine nitrogen source
Parent terms: is a increased vegetative cell population growth

Genes whose perturbation gives this phenotype (286):
- abc3 (multi drug resistance-associated protein abc3): abc3delta (deletion, cell growth assay) PMID:37787768
- abz2: abz2delta (deletion, cell growth assay) PMID:37787768
- acl4: acl4delta (deletion, cell growth assay) PMID:37787768
- ada1: ada1delta (deletion, cell growth assay) PMID:37787768
- ade8: ade8delta (deletion, cell growth assay) PMID:37787768
- alg9: alg9delta (deletion, cell growth assay) PMID:37787768
- apn2: apn2delta (deletion, cell growth assay) PMID:37787768
- aps1: aps1delta (deletion, cell growth assay) PMID:37787768
- arf6: arf6delta (deletion, cell growth assay) PMID:37787768
- arg41: arg41delta (deletion, cell growth assay) PMID:37787768
- art1: art1delta (deletion, cell growth assay) PMID:37787768
- atd3: atd3delta (deletion, cell growth assay) PMID:37787768
- atp15: atp15delta (deletion, cell growth assay) PMID:37787768
- atp2: atp2delta (deletion, cell growth assay) PMID:37787768
- atp4: atp4delta (deletion, cell growth assay) PMID:37787768
- brc1: brc1delta (deletion, cell growth assay) PMID:37787768
- brl2: brl2delta (deletion, cell growth assay) PMID:37787768
- btf3: btf3delta (deletion, cell growth assay) PMID:37787768
- cat1: cat1delta (deletion, cell growth assay) PMID:37787768
- cce1: cce1delta (deletion, cell growth assay) PMID:37787768
- ccs1: ccs1delta (deletion, cell growth assay) PMID:37787768
- cdr1: cdr1delta (deletion, cell growth assay) PMID:37787768
- cdt2: cdt2delta (deletion, cell growth assay) PMID:37787768
- chp1: chp1delta (deletion, cell growth assay) PMID:37787768
- cit1: cit1delta (deletion, cell growth assay) PMID:37787768
- ckb2: ckb2delta (deletion, cell growth assay) PMID:37787768
- clr4: clr4delta (deletion, cell growth assay) PMID:37787768
- cmp7: cmp7delta (deletion, cell growth assay) PMID:37787768
- cox19: cox19delta (deletion, cell growth assay) PMID:37787768
- cpc2: cpc2delta (deletion, cell growth assay) PMID:37787768
- cps3: cps3delta (deletion, cell growth assay) PMID:37787768
- csi1: csi1delta (deletion, cell growth assay) PMID:37787768
- ctf8: ctf8delta (deletion, cell growth assay) PMID:37787768
- cti1: cti1delta (deletion, cell growth assay) PMID:37787768
- cwf12: cwf12delta (deletion, cell growth assay) PMID:37787768
- cwf18: cwf18delta (deletion, cell growth assay) PMID:37787768
- cwf19: cwf19delta (deletion, cell growth assay) PMID:37787768
- cwf21: cwf21delta (deletion, cell growth assay) PMID:37787768
- dad1: dad1delta (deletion, cell growth assay) PMID:37787768
- dal1 (ureidoglycolate hydrolase): dal1delta (deletion, cell growth assay) PMID:37787768
- dbl2: dbl2delta (deletion, cell growth assay) PMID:37787768
- dbp3: dbp3delta (deletion, cell growth assay) PMID:37787768
- dcd1: dcd1delta (deletion, cell growth assay) PMID:37787768
- dcn1: dcn1delta (deletion, cell growth assay) PMID:37787768
- dcw1: dcw1delta (deletion, cell growth assay) PMID:37787768
- der1: der1delta (deletion, cell growth assay) PMID:37787768
- dsc3: dsc3delta (deletion, cell growth assay) PMID:37787768
- edc3: edc3delta (deletion, cell growth assay) PMID:37787768
- efm3: efm3delta (deletion, cell growth assay) PMID:37787768
- eft202 (translation elongation factor 2 eft202): eft202delta (deletion, cell growth assay) PMID:37787768
- emc1: emc1delta (deletion, cell growth assay) PMID:37787768
- eos1: eos1delta (deletion, cell growth assay) PMID:37787768
- erp5 (COPII-coated vesicle-associated protein Erp5/Erp6): erp5delta (deletion, cell growth assay) PMID:37787768
- est1: est1delta (deletion, cell growth assay) PMID:37787768
- fhl1: fhl1delta (deletion, cell growth assay) PMID:37787768
- fkh2: fkh2delta (deletion, cell growth assay) PMID:37787768
- gcs1: gcs1delta (deletion, cell growth assay) PMID:37787768
- gcs2 (glutamate-cysteine ligase regulatory subunit Gcs2): gcs2delta (deletion, cell growth assay) PMID:37787768
- gem1: gem1delta (deletion, cell growth assay) PMID:37787768
- grx5: grx5delta (deletion, cell growth assay) PMID:37787768
- gto1: gto1delta (deletion, cell growth assay) PMID:37787768
- ham1: ham1delta (deletion, cell growth assay) PMID:37787768
- hem14: hem14delta (deletion, cell growth assay) PMID:37787768
- hhf1: hhf1delta (deletion, cell growth assay) PMID:37787768
- hip3: hip3delta (deletion, cell growth assay) PMID:37787768
- hip4: hip4delta (deletion, cell growth assay) PMID:37787768
- his1: his1delta (deletion, cell growth assay) PMID:37787768
- hot15: hot15delta (deletion, cell growth assay) PMID:37787768
- hpm1: hpm1delta (deletion, cell growth assay) PMID:37787768
- hrp1: hrp1delta (deletion, cell growth assay) PMID:37787768
- hrr1 (helicase Hrr1): hrr1delta (deletion, cell growth assay) PMID:37787768
- hst4: hst4delta (deletion, cell growth assay) PMID:37787768
- ice2: ice2delta (deletion, cell growth assay) PMID:37787768
- iec5: iec5delta (deletion, cell growth assay) PMID:37787768
- ies2 (Ino80 complex subunit Ies2): ies2delta (deletion, cell growth assay) PMID:37787768
- ilv6: ilv6delta (deletion, cell growth assay) PMID:37787768
- kgd1: kgd1delta (deletion, cell growth assay) PMID:37787768
- kgd2: kgd2delta (deletion, cell growth assay) PMID:37787768
- knd1: knd1delta (deletion, cell growth assay) PMID:37787768
- laf1: laf1delta (deletion, cell growth assay) PMID:37787768
- lat1: lat1delta (deletion, cell growth assay) PMID:37787768
- loz1: loz1delta (deletion, cell growth assay) PMID:37787768
- ltc1: ltc1delta (deletion, cell growth assay) PMID:37787768
- ltv1: ltv1delta (deletion, cell growth assay) PMID:37787768
- lys1: lys1delta (deletion, cell growth assay) PMID:37787768
- lys4: lys4delta (deletion, cell growth assay) PMID:37787768
- mag1: mag1delta (deletion, cell growth assay) PMID:37787768
- mal3: mal3delta (deletion, cell growth assay) PMID:37787768
- mam1: mam1delta (deletion, cell growth assay) PMID:37787768
- mce1: mce1delta (deletion, cell growth assay) PMID:37787768
- med1: med1delta (deletion, cell growth assay) PMID:37787768
- med13: med13delta (deletion, cell growth assay) PMID:37787768
- med20: med20delta (deletion, cell growth assay) PMID:37787768
- mep33: mep33delta (deletion, cell growth assay) PMID:37787768
- mex67: mex67delta (deletion, cell growth assay) PMID:37787768
- mfc1: mfc1delta (deletion, cell growth assay) PMID:37787768
- mot2: mot2delta (deletion, cell growth assay) PMID:37787768
- mpa1: mpa1delta (deletion, cell growth assay) PMID:37787768
- mrc1: mrc1delta (deletion, cell growth assay) PMID:37787768
- mrh5: mrh5delta (deletion, cell growth assay) PMID:37787768
- mrt4: mrt4delta (deletion, cell growth assay) PMID:37787768
- mti2: mti2delta (deletion, cell growth assay) PMID:37787768
- mub1 (MYND-type zinc finger protein Mub1): mub1delta (deletion, cell growth assay) PMID:37787768
- nbs1: nbs1delta (deletion, cell growth assay) PMID:37787768
- ndi1: ndi1delta (deletion, cell growth assay) PMID:37787768
- new14: new14delta (deletion, cell growth assay) PMID:37787768
- nmd5: nmd5delta (deletion, cell growth assay) PMID:37787768
- nmt1: nmt1delta (deletion, cell growth assay) PMID:37787768
- nth1: nth1delta (deletion, cell growth assay) PMID:37787768
- nup184 (nucleoporin Nup184): nup184delta (deletion, cell growth assay) PMID:37787768
- nup60 (nucleoporin Nup60): nup60delta (deletion, cell growth assay) PMID:37787768
- oss1: oss1delta (deletion, cell growth assay) PMID:37787768
- otu2 (OUT family ubiquitin-specific cysteine protease Otu2): otu2delta (deletion, cell growth assay) PMID:37787768
- pab2: pab2delta (deletion, cell growth assay) PMID:37787768
- pat10: pat10delta (deletion, cell growth assay) PMID:37787768
- pby1: pby1delta (deletion, cell growth assay) PMID:37787768
- pet3: pet3delta (deletion, cell growth assay) PMID:37787768
- pfa5: pfa5delta (deletion, cell growth assay) PMID:37787768
- pfd3: pfd3delta (deletion, cell growth assay) PMID:37787768
- pho2: pho2delta (deletion, cell growth assay) PMID:37787768
- pls1: pls1delta (deletion, cell growth assay) PMID:37787768
- pnc1: pnc1delta (deletion, cell growth assay) PMID:37787768
- png1: png1delta (deletion, cell growth assay) PMID:37787768
- pnk1: pnk1delta (deletion, cell growth assay) PMID:37787768
- pof15: pof15delta (deletion, cell growth assay) PMID:37787768
- ppa2 (serine/threonine protein phosphatase PP2A catalytic subunit Ppa2): ppa2delta (deletion, cell growth assay) PMID:37787768
- ppk15: ppk15delta (deletion, cell growth assay) PMID:37787768
- ppr7 (PPR repeat-containing protein Ppr7): ppr7delta (deletion, cell growth assay) PMID:37787768
- ppr8: ppr8delta (deletion, cell growth assay) PMID:37787768
- prf1: prf1delta (deletion, cell growth assay) PMID:37787768
- pro1: pro1delta (deletion, cell growth assay) PMID:37787768
- pro2: pro2delta (deletion, cell growth assay) PMID:37787768
- prp17: prp17delta (deletion, cell growth assay) PMID:37787768
- prz1: prz1delta (deletion, cell growth assay) PMID:37787768
- psk1: psk1delta (deletion, cell growth assay) PMID:37787768
- ptp4: ptp4delta (deletion, cell growth assay) PMID:37787768
- puc1: puc1delta (deletion, cell growth assay) PMID:37787768
- puf4: puf4delta (deletion, cell growth assay) PMID:37787768
- puf6: puf6delta (deletion, cell growth assay) PMID:37787768
- put2: put2delta (deletion, cell growth assay) PMID:37787768
- qcr2: qcr2delta (deletion, cell growth assay) PMID:37787768
- rad2: rad2delta (deletion, cell growth assay) PMID:37787768
- rad24: rad24delta (deletion, cell growth assay) PMID:37787768
- rad50: rad50delta (deletion, cell growth assay) PMID:37787768
- rad52: rad52delta (deletion, cell growth assay) PMID:37787768
- rad57: rad57delta (deletion, cell growth assay) PMID:37787768
- rbd2 (rhomboid protease Rbd2): rbd2delta (deletion, cell growth assay) PMID:37787768
- rdi1: rdi1delta (deletion, cell growth assay) PMID:37787768
- rdp1: rdp1delta (deletion, cell growth assay) PMID:37787768
- rec14: rec14delta (deletion, cell growth assay) PMID:37787768
- red1: red1delta (deletion, cell growth assay) PMID:37787768
- rei1: rei1delta (deletion, cell growth assay) PMID:37787768
- rex4 (exoribonuclease Rex4): rex4delta (deletion, cell growth assay) PMID:37787768
- rga4: rga4delta (deletion, cell growth assay) PMID:37787768
- rhp14: rhp14delta (deletion, cell growth assay) PMID:37787768
- rhp23: rhp23delta (deletion, cell growth assay) PMID:37787768
- rik1: rik1delta (deletion, cell growth assay) PMID:37787768
- rnh202 (ribonuclease H2 complex subunit): rnh202delta (deletion, cell growth assay) PMID:37787768
- rok1: rok1delta (deletion, cell growth assay) PMID:37787768
- rox3: rox3delta (deletion, cell growth assay) PMID:37787768
- rpl1002: rpl1002delta (deletion, cell growth assay) PMID:37787768
- rpl1201: rpl1201delta (deletion, cell growth assay) PMID:37787768
- rpl15: rpl15delta (deletion, cell growth assay) PMID:37787768
- rpl1502: rpl1502delta (deletion, cell growth assay) PMID:37787768
- rpl1602: rpl1602delta (deletion, cell growth assay) PMID:37787768
- rpl1702: rpl1702delta (deletion, cell growth assay) PMID:37787768
- rpl1801: rpl1801delta (deletion, cell growth assay) PMID:37787768
- rpl2002: rpl2002delta (deletion, cell growth assay) PMID:37787768
- rpl2102 (60S ribosomal protein eL21): rpl2102delta (deletion, cell growth assay) PMID:37787768
- rpl2301: rpl2301delta (deletion, cell growth assay) PMID:37787768
- rpl2401: rpl2401delta (deletion, cell growth assay) PMID:37787768
- rpl2402: rpl2402delta (deletion, cell growth assay) PMID:37787768
- rpl2702: rpl2702delta (deletion, cell growth assay) PMID:37787768
- rpl2801 (60S ribosomal protein uL15): rpl2801delta (deletion, cell growth assay) PMID:37787768
- rpl2802: rpl2802delta (deletion, cell growth assay) PMID:37787768
- rpl302: rpl302delta (deletion, cell growth assay) PMID:37787768
- rpl3202: rpl3202delta (deletion, cell growth assay) PMID:37787768
- rpl35A02: rpl35A02delta (deletion, cell growth assay) PMID:37787768
- rpl3601: rpl3601delta (deletion, cell growth assay) PMID:37787768
- rpl3602: rpl3602delta (deletion, cell growth assay) PMID:37787768
- rpl3703: rpl3703delta (deletion, cell growth assay) PMID:37787768
- rpl3801: rpl3801delta (deletion, cell growth assay) PMID:37787768
- rpl39: rpl39delta (deletion, cell growth assay) PMID:37787768
- rpl4301: rpl4301delta (deletion, cell growth assay) PMID:37787768
- rpl4302: rpl4302delta (deletion, cell growth assay) PMID:37787768
- rpl501: rpl501delta (deletion, cell growth assay) PMID:37787768
- rpl702: rpl702delta (deletion, cell growth assay) PMID:37787768
- rpl901: rpl901delta (deletion, cell growth assay) PMID:37787768
- rpp101: rpp101delta (deletion, cell growth assay) PMID:37787768
- rpp102 (ribosomal protein P1): rpp102delta (deletion, cell growth assay) PMID:37787768
- rpp103 (ribosomal protein P1): rpp103delta (deletion, cell growth assay) PMID:37787768
- rpp203: rpp203delta (deletion, cell growth assay) PMID:37787768
- rps002: rps002delta (deletion, cell growth assay) PMID:37787768
- rps1002: rps1002delta (deletion, cell growth assay) PMID:37787768
- rps101: rps101delta (deletion, cell growth assay) PMID:37787768
- rps1102: rps1102delta (deletion, cell growth assay) PMID:37787768
- rps1401: rps1401delta (deletion, cell growth assay) PMID:37787768
- rps1402: rps1402delta (deletion, cell growth assay) PMID:37787768
- rps1501: rps1501delta (deletion, cell growth assay) PMID:37787768
- rps1502: rps1502delta (deletion, cell growth assay) PMID:37787768
- rps1602: rps1602delta (deletion, cell growth assay) PMID:37787768
- rps1701: rps1701delta (deletion, cell growth assay) PMID:37787768
- rps1702: rps1702delta (deletion, cell growth assay) PMID:37787768
- rps2202: rps2202delta (deletion, cell growth assay) PMID:37787768
- rps23: rps23delta (deletion, cell growth assay) PMID:37787768
- rps2601: rps2601delta (deletion, cell growth assay) PMID:37787768
- rps2801: rps2801delta (deletion, cell growth assay) PMID:37787768
- rps2802: rps2802delta (deletion, cell growth assay) PMID:37787768
- rps3001: rps3001delta (deletion, cell growth assay) PMID:37787768
- rps401: rps401delta (deletion, cell growth assay) PMID:37787768
- rps402: rps402delta (deletion, cell growth assay) PMID:37787768
- rps403: rps403delta (deletion, cell growth assay) PMID:37787768
- rps502: rps502delta (deletion, cell growth assay) PMID:37787768
- rps602: rps602delta (deletion, cell growth assay) PMID:37787768
- rqt2: rqt2delta (deletion, cell growth assay) PMID:37787768
- rqt3: rqt3delta (deletion, cell growth assay) PMID:37787768
- rsa3: rsa3delta (deletion, cell growth assay) PMID:37787768
- scd2: scd2delta (deletion, cell growth assay) PMID:37787768
- sck2: sck2delta (deletion, cell growth assay) PMID:37787768
- sdh1: sdh1delta (deletion, cell growth assay) PMID:37787768
- sdo1: sdo1delta (deletion, cell growth assay) PMID:37787768
- sec6102: ssh1delta (deletion, cell growth assay) PMID:37787768
- sen1: sen1delta (deletion, cell growth assay) PMID:37787768
- shm1: shm1delta (deletion, cell growth assay) PMID:37787768
- sir1: sir1delta (deletion, cell growth assay) PMID:37787768
- ski2: ski2delta (deletion, cell growth assay) PMID:37787768
- ski3: ski3delta (deletion, cell growth assay) PMID:37787768
- snt1: snt1delta (deletion, cell growth assay) PMID:37787768
- spa1: spa1delta (deletion, cell growth assay) PMID:37787768
- spn1: spn1delta (deletion, cell growth assay) PMID:37787768
- spn3: spn3delta (deletion, cell growth assay) PMID:37787768
- spn4: spn4delta (deletion, cell growth assay) PMID:37787768
- SPOM_SPAC11D3.01C: SPAC11D3.01cdelta (deletion, cell growth assay) PMID:37787768
- SPOM_SPAC23C4.04C: SPAC23C4.04cdelta (deletion, cell growth assay) PMID:37787768
- SPOM_SPAC26H5.09C (gfo/idh/mocA family oxidoreductase): SPAC26H5.09cdelta (deletion, cell growth assay) PMID:37787768
- SPOM_SPAC607.02C: SPAC607.02cdelta (deletion, cell growth assay) PMID:37787768
- SPOM_SPAC9.07C: SPAC9.07cdelta (deletion, cell growth assay) PMID:37787768
- SPOM_SPAP8A3.07C: aro3delta (deletion, cell growth assay) PMID:37787768
- SPOM_SPBC1105.01: SPBC1105.01delta (deletion, cell growth assay) PMID:37787768
- SPOM_SPBC14C8.11C: SPBC14C8.11cdelta (deletion, cell growth assay) PMID:37787768
- SPOM_SPBC1604.04: SPBC1604.04delta (deletion, cell growth assay) PMID:37787768
- SPOM_SPBC16C6.01C: SPBC16C6.01cdelta (deletion, cell growth assay) PMID:37787768
- SPOM_SPBC776.06C: SPBC776.06cdelta (deletion, cell growth assay) PMID:37787768
- SPOM_SPBC8D2.18C: sah1delta (deletion, cell growth assay) PMID:37787768
- SPOM_SPBPB7E8.02: SPBPB7E8.02delta (deletion, cell growth assay) PMID:37787768
- SPOM_SPCC16A11.03C (uncharacterized protein): SPCC16A11.03cdelta (deletion, cell growth assay) PMID:37787768
- SPOM_SPCC594.04C: SPCC594.04cdelta (deletion, cell growth assay) PMID:37787768
- SPOM_SPCC613.01: SPCC613.01delta (deletion, cell growth assay) PMID:37787768
- sre2: sre2delta (deletion, cell growth assay) PMID:37787768
- srs2: srs2delta (deletion, cell growth assay) PMID:37787768
- sub1: sub1delta (deletion, cell growth assay) PMID:37787768
- sur2 (sphingosine hydroxylase/sphingolipid delta-4 desaturase Sur2): sur2delta (deletion, cell growth assay) PMID:37787768
- sus1: sus1delta (deletion, cell growth assay) PMID:37787768
- swd22: swd22delta (deletion, cell growth assay) PMID:37787768
- swi10: swi10delta (deletion, cell growth assay) PMID:37787768
- swi3 (replication fork protection complex subunit Swi3): swi3delta (deletion, cell growth assay) PMID:37787768
- syt22: syt22delta (deletion, cell growth assay) PMID:37787768
- tam11: tam11delta (deletion, cell growth assay) PMID:37787768
- tas3: tas3delta (deletion, cell growth assay) PMID:37787768
- tea1: tea1delta (deletion, cell growth assay) PMID:37787768
- tea3: tea3delta (deletion, cell growth assay) PMID:37787768
- thi2: thi2delta (deletion, cell growth assay) PMID:37787768
- tho3: tho3delta (deletion, cell growth assay) PMID:37787768
- tif452: tif452delta (deletion, cell growth assay) PMID:37787768
- tip1: tip1delta (deletion, cell growth assay) PMID:37787768
- tit1 (tRNA isopentenyltransferase): tit1delta (deletion, cell growth assay) PMID:37787768
- tlg2: tlg2delta (deletion, cell growth assay) PMID:37787768
- tma20: tma20delta (deletion, cell growth assay) PMID:37787768
- tps3: tps3delta (deletion, cell growth assay) PMID:37787768
- trm401: trm401delta (deletion, cell growth assay) PMID:37787768
- trm734: trm734delta (deletion, cell growth assay) PMID:37787768
- tsr401: tsr401delta (deletion, cell growth assay) PMID:37787768
- tum1: tum1delta (deletion, cell growth assay) PMID:37787768
- tup12: tup12delta (deletion, cell growth assay) PMID:37787768
- tvp23: tvp23delta (deletion, cell growth assay) PMID:37787768
- ubc6 (ubiquitin conjugating enzyme Ubc6): ubc6delta (deletion, cell growth assay) PMID:37787768
- ubi1: ubi1delta (deletion, cell growth assay) PMID:37787768
- ubp16: ubp16delta (deletion, cell growth assay) PMID:37787768
- ubp8: ubp8delta (deletion, cell growth assay) PMID:37787768
- ubx2: ubx2delta (deletion, cell growth assay) PMID:37787768
- ups2: ups2delta (deletion, cell growth assay) PMID:37787768
- usp102: usp102delta (deletion, cell growth assay) PMID:37787768
- utp16: utp16delta (deletion, cell growth assay) PMID:37787768
- wss1: wss1delta (deletion, cell growth assay) PMID:37787768
- yam8: yam8delta (deletion, cell growth assay) PMID:37787768
- yip3: yip3delta (deletion, cell growth assay) PMID:37787768
